Organism: Xenopus tropicalis
Source: Gene Ontology annotations
Aspect: biological process
Evidence codes: IBA biological aspect of ancestor; IEA electronic annotation

Genes annotated directly (2):
- ap2s1 (adaptor related protein complex 2 subunit sigma 1): acts upstream of or within, IEA
- sgip1 (SH3GL interacting endocytic adaptor 1): acts upstream of or within, IEA

Genes annotated directly: acts upstream of or within, IEA | involved in, IBA (6):
dnajc6 ap2a2 picalm picalml snap91 ap2a1

Genes annotated directly: involved in, IBA (10):
- gak (cyclin G associated kinase)
- ap2m1 (adaptor related protein complex 2 subunit mu 1)
- ston1 (stonin 1)
- fcho2 (FCH and mu domain containing endocytic adaptor 2)
- cltb (clathrin, light chain B)
- gas7 (growth arrest specific 7)
- clta (clathrin light chain A)
- fcho1 (FFCH and mu domain containing endocytic adaptor 1)
- ap2b1 (adaptor related protein complex 2 subunit beta 1)
- gpr107 (G protein-coupled receptor 107)

Further genes annotated to more specific terms (2):
- hspa8 (heat shock protein family A (Hsp70) member 8)
- siglec1 (sialic acid binding Ig like lectin 1)

GO term: clathrin-dependent endocytosis
An endocytosis process that begins when material is taken up into clathrin-coated pits, which then pinch off to form clathrin-coated endocytic vesicles.
Identifier: GO:0072583
Synonyms: clathrin coated pit-dependent endocytosis; clathrin-mediated endocytosis; CME
Parent terms: is a receptor-mediated endocytosis
Child terms with annotated genes: clathrin coat disassembly (3); clathrin-dependent endocytosis of virus by host cell (1)
